Compound: Trifluoperazine dihydrochloride
Species: Homo sapiens
Database: DSigDB
Evidence: approved drug, PubChem bioassay activity

Targets (5):
- MPHOSPH8 (M-phase phosphoprotein 8): Potency 19.9526 uM
- ABCB1 (ATP binding cassette subfamily B member 1)
- KCNH2 (potassium voltage-gated channel subfamily H member 2): Potency 2.8184 uM
- CYP19A1 (cytochrome P450 family 19 subfamily A member 1): Potency 26.6032 uM
- TDP1 (tyrosyl-DNA phosphodiesterase 1): Potency 4.2172 uM; Potency 5.9569 uM
